ZNF534 (zinc finger protein 534)
Homo sapiens, ChEA3 tissue library, hematopoietic

Content: genes co-expressed with the factor in samples of this tissue

Co-expressed genes (300):
ITGB1BP2, RPL23AP11, RP11-367E12.4, FXYD6-FXYD2, KCNK17, RP11-640N20.9, RP11-205A8.3, DCTN4, MAK, KLF2P1, TIGAR, TRAPPC2P5, PRMT5P1, RP11-641A6.8, TMF1P1, RP11-680G24.1, RP11-73B8.3, UBL5P2, RP5-1065J22.4, OR8B12, NDUFB8P2, RP11-805L22.1, RP11-583F24.5, RP11-420H19.2, AC009237.5,
FAM156B, RP11-643N23.1, MRPS31P1, PRM1, IGLV3-15, MTCL1P1, OR5AK1P, CLEC7A, OR5B1P, CTD-2518G19.1, RPL29P29, OR13J1, PPIAP17, OR13C6P, RP11-463J7.3, IGHVII-26-2, AC092580.2, RP11-310K10.1, AKR1A1, RP11-72M10.8, RPL23AP18, PKMP4, DNAJA1P1, AP001342.1, CTC-281F24.2,
CTD-3187F8.12, RP11-347C12.8, RP4-640E24.1, RP11-380N8.6, TNIP2, RP11-295P9.2, RP5-1053E7.3, ZNF586, ILF2P1, RP5-837O21.2, OR5B15P, CD302, NEK4P3, MAPKAPK3, ARL2BPP5, RP3-412A9.12, INTS4, TTC3P1, TRIM64FP, RBM8A, ZNFX1, TRGC2, IGLV3-24, SULT2B1, OR10P1,
RIPPLY3, AC002400.1, HEATR5A, TAS2R46, TMEM270, PLCB1, OR2T3, FERRY3, ESF1, TFAMP2, RP11-708H21.1, BDP1P, TUBD1, IGHJ1, IFT172, HOXD12, RFC3P1, ZBTB7C, AMER2, CHAMP1, RP11-355I22.8, KARS1P3, USP9YP14, BTBD10P2, SRMP2,
RNF168, KLHDC10, DEFA10P, RP11-973N13.2, TPO, CTD-2028E8.1, MYOZ3, ADCY10, CHST10, RP11-342M1.7, RP11-758I14.2, CREB5, CCNB3P1, DIP2C-AS1, IQCE, GOLT1B, ATP5MC1P8, AC128677.3, RP5-967N21.2, RP4-781L3.1, OR8B6P, RPS10-NUDT3, AK7, MYG1, ITCH,
TRIM37, ATXN7, HMGB3P1, BFAR, CALCOCO1, RP11-120I21.3, POLD2, ZFR2, RBMY3AP, DEPP1, RP11-79D8.2, ESYT3, SEH1L, SMARCAL1, NYNRIN, ATP5MFP3, SPSB2, DMAC2, ICA1, AQP7, S1PR1, TMEM38B, PPIAP1, WI2-2118C23.2, FAM86DP,
ERICH3, AMY1A, AMY1B, ULK4P3, FAM229A, MRFAP1L1, RP3-340B19.5, RPA2, RPL3P13, PPP1R14D, CYP4V2, C1GALT1C1, LYG2, FAM197Y8, RRAGC, RP11-310N16.1, FAM197Y2, AMDHD1, PABPC1P10, RBM44, AC016577.1, NR2C1, HORMAD2, BEGAIN, CSMD3,
GHSR, AC114812.10, TPRKBP1, ATP8B4, BRIX1P1, SLC8A3, DCTN3, CT45A7, ERMP1, PTRHD1, TRIM21, DDX3P3, SCN11A, RPL36AP21, DMKN, IGSF11, MBTPS2, NPIPA5, RAX, AC018892.3, FASLG, HLA-L, RP11-504P24.3, SHCBP1L, AQP11,
CSPG4P12, RP11-63N3.2, MTFR1L, METTL6, FAM156A, NPY4R2, RBMXL2, KLC3, TMEM40, SIGLEC8, RBM22P2, CHFR, SCNN1G, VPS52, RP11-114G11.3, C2orf81, DPPA3P3, CAVIN4, IL1RAP, TMTC2, PCDH15, PDCD6IP, AP000889.1, CTD-2269E23.3, HSPA14,
CARNMT1, PPARA, VGLL2, SETP4, HOATZ, CH507-145C22.2, OR7E111P, NLRP2, PPM1E, ZFAT, OTOP2, RAMACL, FAM197Y6, RPL17P50, AP000436.4, RP11-813P10.2, KIAA1614, EI24P4, TOMM34, CYLD, ZNF496, GAPDHP41, TRABD2A, KRT15, SALL4P7,
TTC34, CNN2P3, DCP1A, RNF6P1, RAET1E, RP6-159A1.2, RP1-27O5.3, MS4A4E, RP11-179H18.8, OTUD7A, RP11-577N1.2, ANKRD65, PIWIL1, GPRC5C, AC073072.1, AC007326.1, MIB1, ULK4P2, RPL23AP12, TMEM41B, CTD-3092A11.1, SFXN4, IAH1, YPEL5, PDE5A,
GTF2IP7, CLXN, KIFC3, RPL32P26, GAPDHP67, SLC25A39P2, KRT18P67, SYT17, AKNAD1, RP11-371E8.4, ZNF519, NDNF, RANGRF, CACYBPP2, MTND1P18, SDF2, SULT4A1, SLITRK5, LYPD8, ATL3, RP11-124L9.6, RDH16, MIR9-1HG, RPL21P104, C1orf56
